Organism: Homo sapiens
Source: Harmonizome dataset ENCODE Transcription Factor Targets (part 4 of 4)
Set type: transcription factor
Association: target gene-transcription factor associations by binding of transcription factor near transcription start site of gene
Measurement: transcription factor DNA-binding by ChIP-seq

Genes, continued:
ALDH5A1, PHETA1, HEXIM1, LSM10, PLBD2, CEP290, OR8K5, MARVELD3, PAQR4, CCDC32, NDST1, IFI27L2, EIF2B4, MLLT3, BCAT1, CSNK1A1, BBC3, LINC02897, CPT1C, GPR62, MIR4750, H4C9, MIR9-2HG, FRA10AC1, CIDEB,
C9orf78, IRX3, DDX11L10, LYPD6, MIR3616, LOC644961, CUL5, PDS5B, MIR3197, GJB2, NUDT16L1, PLEKHJ1, CD180, DAP, GRIN2C, PPME1, HAT1, PAK4, CELA1, EXOSC6, NHLRC4, HDHD5-AS1, PDK1, INSIG2, PARVG,
CCDC15, CD27, ABRAXAS1, DOC2GP, FTH1, NOC2L, PA2G4P4, ARSL, NLRP3, ARL2-SNX15, CTH, FZD8, MIR4738, KLHL13, MIR300, GOSR1, NRDC, LRRC49, GYG2P1, ERCC1, GAB4, JMJD4, MAP3K1, FAM32A, B4GALNT2,
MRPL52, GNAS-AS1, LRP8, PJVK, LINC00471, DGAT2, CHORDC1, ACVR2A, P2RX3, EIF2S2, MRE11, PUDP, FAM13B, GATAD2B, KYAT1, BIVM, KCTD11, PLCD3, MTX1, PFKM, FAM20A, NANOS2, PARP16, ASCL3, LOC440700,
C1QL3, CEP295NL, CPNE2, IFTAP, FGFR3, PLEKHA8, IRF7, ILRUN, MIR3907, ITPA, HDDC2, ETV5, FAT4, GRHL1, QNG1, CD79B, AGPAT3, ETS1, POT1, POMT2, NEXN, GALNT6, CLDN4, CDS2, LMO1,
EGFR, MIR3975, H2AC6, FAM76A, CPPED1, PORCN, LOC401463, FDXR, PLVAP, BHLHE22, COX6B2, AMN, CXCR3, NCR1, GSPT1, ETFRF1, MIR4435-1, PNMT, BCL2A1, MIR4526, MARF1, CXCR4, EBF2, PHLDA2, MYOZ1,
IFIT1B, ALG9, HPSE2, OSTF1, CEP72, ANKRD20A3P, ODF2, C22orf46P, HAUS4, NPHP3-ACAD11, HYAL2, NUDT4, ARPC3, CABLES1, CARD10, MIRLET7D, DDX47, ARRDC2, H2BC20P, GJD3, CCDC175, CNNM3, APOO, EMILIN2, NCOA1,
CTXN3, CLIP1, ODAD3, PLAA, FGF7, MIR1224, GPS1, KIF13B, CR1L, LOC100286922, PIK3CD, NANS, C6orf120, ADNP2, COX14, DNAJB2, AP5M1, CLTA, PGM2L1, LOC100507156, MAGI2-AS3, CDYL2, DCTN2, JRK, GPM6A,
NFKBID, DEPDC5, GPHN, GLIPR1, MTRR, EIF5A, HDAC5, AK7, EEF1AKMT1, AHSA2P, ARPC1B, EXOG, LINC02915, HERC2P2, COL23A1, ASB3, GRID1, DRD4, ANKRD34A, LOC100192426, CHAF1B, ART1, PLA2G3, BIRC6, C4orf36,
ATP1B3, CRTC3, APIP, PPIG, MB21D2, C16orf95, LGALS3BP, GINS4, MIER3, NSL1, MPLKIP, CHMP2B, CTSH, MIGA2, MIR421, C3, DNAH10, EIF4G3, COMMD3-BMI1, KCTD20, CPQ, EPS8, NTSR1, BEND7, DLEU2,
MCF2L, AHCYL1, BLOC1S1-RDH5, EPHA4, ACSL1, CHKB-CPT1B, LAG3, PHLDB1, ANGPTL8, MTHFD2L, EIF6, EXOSC9, GNAQ, MXI1, ITPK1-AS1, CETN2, MCPH1, CYP2U1, MARCHF5, GTF3C3, EVC2, ELOVL3, CS, MPP2, CACTIN-AS1,
APOL4, PLD3, PVALEF, NR2C2, PADI3, LOC151174, B2M, ANXA2, COX6A1, PDE1B, C11orf91, HENMT1, EFNB2, CCDC157, LOC389705, CFL1, CYTH3, NR1D2, GNAI3, CFAP74, PCBP1, NR4A1, LOC653486, PPFIA4, NAA60,
MPHOSPH9, MIR326, EFHC2, BBS10, BMI1, DNAJC12, LOC100287944, FGA, GRIK1, HPVC1, CYP20A1, ENC1, NFIC, NPEPPS, VCF1, NDFIP1, LSM2, KPNA3, HGS, CKAP5, FASTKD5, HS2ST1, NPBWR1, PPIL6, MAP7D1,
MAP10, ERN1, LOC100505478, LOC441666, CXCL1, CERT1, MIR1292, FRG1BP, BCAR3, NUDT7, GNB1L, MIR3155A, NRSN2, CDK4, PAFAH1B1, AEN, SELENOI, N4BP1, ARMCX5, PPM1E, COL20A1, DHDH, ABCA11P, INTS11, G6PC1,
CREB3L2, ARB2A, CD302, HTR5A, DPP3, LOC441204, PODNL1, CEP120, PCGF5, HERPUD1, FAM53B, C8orf82, AGPAT4, KCNJ2, MYLK3, PRDM10-DT, MED24, CT55, DYRK3, CCL5, LCP1, CSAG1, BPNT2, CCDC12, ABTB1,
MIR659, EFNB1, TENT5B, CD46, PNISR, HSBP1, HEATR6, FASTKD1, HELZ2, ABCG8, ABTB2, OLA1, CETN3, CYRIA, HGFAC, PPM1N, CXXC5, GSTK1, CA3, IPO4, DOCK2, ANKS6, PEX10, OCLN, GAS2L2,
C15orf62, CYFIP1, LETMD1, EHD1, LURAP1, LDOC1, H2AC7, ARHGEF39, MAK16, MYO5C, GNMT, ETNK1, FAM163A, F10, MCM3, ELP2, GAREM2, CIITA, DBF4, ANK1, FN1, CSTF1, IFI27, ANAPC1, ATPSCKMT,
LIF, MIR146A, LOC284950, PLCXD2, MTIF3, CCNC, PHF23, JAK2, MOGAT3, CXCR6, DNAJA2, CDH13, HOMER1, MANSC1, CNEP1R1, LRIG1, MEX3D, C1QTNF1, LOC401320, COL4A2, ADRB2, P2RY11, AREL1, POGK, AAK1,
MMS19, KRT15, CTDSP1, FNDC3B, EXOC6, ANKRD33, MIR2110, CIMIP5, ADCY7, RMP64, NABP2, CYB5B, CCDC83, ORC4, FIGLA, ARHGAP20, IFNGR2, NPPA-AS1, PHIP, LMTK2, ERI3, LY6S-AS1, PJA1, ABCC4, B4GALT6,
MIR3143, MAIP1, MCOLN1, FN3KRP, HLA-DQB1, BTD, GDNF, AKT1S1, NDRG4, LOC100506469, PLPPR1, C20orf204, MGA, FUT7, ADD3, EXOSC7, MIR3678, MIR4749, LOC100506801, E2F5, APTX, GRPEL1, ARHGDIA, EPN3, MRI1,
AQP1, EFNA2, MIR618, CD226, NEURL2, GAD1, GPX5, GRAMD2A, MTUS1, KLF15, MPDU1, DNAJC14, DIRC3, FANCM, C12orf71, APLF, PDCD5, FNDC7, NEBL, NEURL1, KMO, DCTN3, CREB3L3, PAPSS1, BMERB1,
MOGS, PCDH17, PHC1, CCDC169-SOHLH2, KIF22, DDX12P, NAPSA, MIR4729, LOC646762, MAVS, CENPBD1P, HCK, PCMTD2, NIBAN2, AGTPBP1, MAMLD1, PITPNC1, FEM1C, CSPP1, MIR4783, ALDH1L2, GJA3, ARPP19, ALDH1A1, GNA12,
MIR583, ARHGEF4, LOC339807, GGT7, MAPKAPK5, MYO18B, DCP2, CELF4, MIR31HG, LY75-CD302, MIR603, PLA2G2D, MRPL43, COPS2, PMPCA, PPIH, EXOC3L4, ACOT7, DMPK, KIFC3, GPR85, DDX1, MIR1284, ACAD8, DPYSL5,
MIR27B, PARP4, G3BP1, MIR3124, NRBP2, CISD3, LRRC46, MYLK-AS1, ACTR5, AHCY, SPACDR, PLPP5, CLCF1, HOXC6, ANGPTL2, CEP70, ALDOC, SLF1, EFEMP2, ATF6B, INSRR, MIR3621, ARHGAP28, CLEC2L, ANKIB1,
OR2T11, DDX11, MIR4678, POC1A, CCSER2, CYTH4, LPCAT1, CBY1, LRP1, APPBP2, MTAP, EDEM2, HPX, INMT-MINDY4, ACOXL, GP2, FLYWCH2, NIP7, MIR4441, H2BC13, P2RX5, AP3B1, GIP, BTK, POM121C,
POLR2E, EIF3E, CERK, MTFP1, AFAP1-AS1, FDPS, PLPP1, CASTOR1, CXCL10, CFAP299, AKTIP, CEBPE, FAM193B, NEURL3, ERG28, DPAGT1, KCNK12, PGAP1, ACVR1B, CASD1, MIR937, ADGRF3, ADIPOR1, CCAR1, KLF13,
CDC26, DNAJC10, PDSS1, ADK, MIR4426, ARHGAP27, C1QL1, NME1, GNG11, HNRNPD, CAP1, ERLIN2, LONRF2, DLL4, ECI2, CMTR2, MGST1, ISCA2, KCNJ14, IGFLR1, LGALSL, FLT3LG, LOC646999, CCDC14, ACOT9,
NREP, PNMA1, PDP2, CRELD1, CC2D2B, ISOC2, IL15RA, FGG, ANKS4B, PAIP1, ATF4, ASXL2, OGA, GNAL, MIR429, CLMP, ACADL, GPR3, KAT5, APOA5, MEAF6, CHD7, COL1A1, ANTKMT, COL6A2,
MIR92A1, AIM2, CCNJ, NOA1, HPS5, CHP2, MRPS31, MTMR8, NDNF, LRRC36, KCNQ3, ACAD10, CFAP68, PER1, GNAT1, BAGE5, H4C3, ALG14, EXD2, ERP29, ABHD14A, LOC727710, CNOT3, P2RY6, GNG12,
MDN1, FLJ44511, MMD, E2F6, HUS1B, HSD17B7, KIF18B, NOL12, ACP1, KLF4, MINDY3, CAMTA2, PNPLA6, FAM24A, MIR3650, LHX1, PAPSS2, LOC154761, OR52A1, ELL3, ATP6V1G1, LRIG3, P4HB, ZNG1A, CPN2,
NPEPL1, MACROD2, ATP9B, KCNJ12, NHLH1, SNHG32, DDX23, AGA, NEDD8-MDP1, DAZAP2, MIR10B, MRPS9, LRRTM1, AMOTL1, CLDN23, MED29, GLIPR1L2, CCIN, GATB, CASP8AP2, ADORA2A, BCAT2, PDGFD, FAM117A, CCDC150,
CLN8, ARL3, NASP, CR2, DNPH1, MT1IP, LIAS, MED25, ENOX2, MSANTD3, PDIA6, MRPS18B, EPDR1, IGSF8, FETUB, ANKRD28, GAN, PECR, CES4A, POMGNT1, HEATR5B, CD109, CHCHD1, PCNT, AFAP1L1,
API5, PAPOLA, CIMIP2B, MIR671, EEF2K, MVB12A, FPGS, FAM228B, DTL, FAM120A, CARD14, HIF3A, GTF2H2, EIF4G2, ITM2B, LINC00313, ELL, CIC, SLC33A2, MRPS17, CXCL8, TSLIG3C, AGO1, GAS5, HMSD,
IFT27, GTF3C4, AICDA, OR2Z1, H3C3, HNF1A, LTA, MSANTD2, LOC100507194, BCKDHB, HCN3, KDM7A, CCR7, CCNH, INPP1, INTS1, KITLG, MAST4, DEAF1, ATP6V0A1, CYP7A1, CUL9, APOC1, OSM, SMIM29,
AP5B1, NAGS, MIR4741, RTL10, OXGR1, NTRK3, SACK1D, MTR, CCR9, METTL2A, JRKL, ABCA15P, FBXO34, FAM138D, LOC283710, F11, POLE4, HSD17B6, ENTPD4, MPZ, GK, POLN, GCNT1, LALBA, KIAA1958,
LINC01194, GPR119, IFNW1, ABHD17B, DMAC2L, NCR3LG1, NDUFAF2, KCNS1, GLT8D1, ASXL3, HEATR1, HIC2, KLF2, PMM1, G2E3, DBP, PLD4, CEP83, AGAP1, ABHD16B, BAK1, ENTPD3, AKIP1, KIRREL3-AS3, ABHD15,
INCENP, ITK, IMP3, GLI4, DPCD, CLEC1A, ELP1, MIR24-1, COL16A1, PPIP5K2, MIEN1, DAPK3, MIR4784, HNRNPM, PIK3R4, ATP6V1C1, H2BP2, LRRC72, AHNAK2, PMFBP1, ELMO2, MIR144, MLLT11, PPM1H, ISCU,
GFRA2, ACSL3, DRG2, PDK3, LILRB4, POPDC1-AS1, PCMTD1, AGRN, NCAPH, MKI67, RTL8B, GGNBP2, NPTXR, MIR3944, MARCHF10, ANAPC15, DNAJC28, INIP, PPHLN1, FBN1, MLF1, PCBD1, CIB4, ATP11C, B4GALT2,
NFE2L2, KAT7, ADGRE1, GGA3, LGR4, PHYHIP, PIERCE2, CD83, DHX15, C11orf65, TLCD3A, CLPP, ADGRD2, CYB561A3, C2orf68, MTFR2, BTBD3, MIR3191, MAU2, ANXA8, PCSK9, CYP4F11, GPR160, MIR199A1, OSGEPL1,
CASS4, MTX2, HDHD2, FAM167B, CD9, DDHD1, ACBD3, KIAA2013, NFATC1, NHLRC3, EGF, METTL1, PDE12, NKIRAS2, GAST, CHM, TENT5A, ORMDL2, KLHL18, ANG, DDX19A, DCAF15, MPRIP, CYCS, BAGE3,
ACTRT3, ARHGAP35, DENND3, MCTP2, ATP6V1B1, CDC5L, ITGA9, BRD7P3, DHDDS, MMP15, MORC3, LOXL2, FLVCR1, ALPK2, BICDL1, FAM221B, NOL7, ADAMTS13, FZD4, ITGA3, ATP5F1A, KCNMA1, AGBL2, LTB4R, DYM,
IQCH, LOC284023, GPR108, NLRX1, POLE2, MIR195, ARID5B, DPF3, PARG, ADAT3, MAX, MIB1, MYL4, CRACR2B, MCOLN2, LOC200772, CFAP36, FAM181A, KCTD18, MBNL2, GNS, DENND1C, HPCAL4, AASDHPPT, C1QL4,
FOXO4, PPP1R21, MCEMP1, IFIT2, H2AX, ANKS3, GUSBP11, ADGRA3, PIGT, PNMA8B, HSD17B1, MESTIT1, DPF1, PGR, LOC100132111, HCRTR1, BMS1P4, GABRE, MLC1, DOCK6, KLF7, PARP11, ARHGAP29, COA6, HYPK,
ADCK1, GLB1L2, AKR1E2, DMRTC2, LRRC8C, ADPRH, CYB5R1, CD151, MYH11, ELAC2, MIR4317, NBR2, ADARB1, IDH3A, APOOL, DENND1B, PHYH, HOXD9, CCT7, LPCAT2, MLEC, ABCA7, ARHGEF33, CALR, GABRB1,
GATA1, FUBP1, CAT, TEPSIN, MIR148B, ANKRD17, HDIP1, FLJ30679, ATF7, MAN2A1, DMXL2, SLEAR, CAMK1, FBXO45, LINC00051, LMF2, ATP5MC3, LARS1, LANCL2, MMRN1, MRPL58, DUSP6, ARL2BP, BCR, ACTL10,
MED22, GLUD2, ARHGAP18, IL27, ADPRS, PIP5KL1, CYP26B1, CHPT1, EFR3B, CNTN5, ELOVL7, DGKG, C1GALT1, FAM66B, PEBP1, NUP214, JMJD7-PLA2G4B, FAM86FP, OIP5-AS1, LOC283335, PHYHIPL, ATP5MG, HSH2D, AKAP3, FMR1,
GOLT1B, FBXL20, CASP3, MRPS15, DCUN1D4, HOXC11, BEX1, FUT8, IGFBP5, PCDH1, ACACA, H2BC21, MCOLN3, MIR4657, OGT, LGALS12, FKBP8, KATNBL1, PLXNA2, MTNR1A, PFKFB1, PLEKHG5, ATXN7L3, FAM43A, KLHL17,
NUP88, AGBL5, NABP1, ARMC3, PCED1A, FANCC, HACL1, ITM2C, JAM3, GLIPR2, LNPK, ABTB3, CMBL, LINC00261, FAM174B, EIF3B, MAPK1, MGAT4A, F2, KLHDC2, MON1B, MECOM, JUN, ATP6V0E1, HYMAI,
NUSAP1, AKR7A2, MIR4256, CDC123, CRLS1, LACTB2, ADRB1, PET117, C20orf96, NEK2, METAP2, MIR193B, ATG9A, GPR15LG, MEG3, CACNB3, OTULINL, PPL, H1-4, PDZD4, MDP1, MIR636, NPHP1, KIN, L3MBTL3,
NPM2, CHD2, MSN, ELMOD1, CTU2, PIGU, AKR1B15, ATP5MJ, NGF, SVBP, ACSL4, MOB1B, ARHGEF12, MESP2, MAP2K6, CAMK1D, PBX1, MS4A15, PMS2P1, TENT4B, ANP32E, CABCOCO1, MAD1L1, ADNP, DTX4,
DEXI, KLHL8, LOC143666, MIR449C, PON2, LOC153684, BCL2L14, FBLN2, DTWD1, DYRK1A, PKN1, HCG11, MON2, CHST2, LOC400927, CEMP1, DKK3, DLK2, KPNA4, PAGE1, KYNU, ITGB1BP2, GPSM2, FBXL14, CACNA1G,
GSKIP, CFAP58, TASOR2, GCFC2, MIR3918, EMC3, MMEL1, MKRN9P, MRPS30, CSMD3, H3C1, KCNA6, CHRM2, PLGRKT, FLOT1, METAP1D, DNAAF11, MAPDA, DNM1L, MAST3, ICA1L, MIR3196, C5orf34, BRF1, KCNJ18,
KRT10, COA8, FUS, PPIL2, MOK, DFFB, PDXP, DRAM2, NEDD4L, DDR1, DQX1, KLHL40, AXL, MS4A14, CHD9, NR2F1, MTRES1, CFAP119, LRRC59, MARVELD1, EIF1, HAUS8, PLSCR3, KLHL36, NTF3,
INCA1, PLCB4, FCMR, CEPT1, PANK3, C1QTNF2, LAP3, CFAP61, MAP2K3, IFT74, INTS12, GCH1, MIR26A1, COX5B, NAV1, ASNS, IRF4, MAN1A1, FAM86B2, LSM5, EIF4G1, MIR3170, NAF1, POPDC1, IDO1,
MSC, OCIAD1, FAM135A, ARL8A, DENND6A, DHFR, CTNND1, ATP1B1, OSBPL2, GPX8, ACAP3, MRPS18A, DGKD, FCRLB, MSL1, OR10H3, GBX1, PAX5, GCC2, C2CD2L, BMP1, ARRB2, BAHD1, VSIR, MIR197,
MMP28, MGRN1, POLA2, KRTAP10-5, DKK2, PIGH, E2F2, CD300LB, CA8, CDAN1, KDM1B, PABIR2, PMAIP1, GSTM1, CLUHP3, PNPT1, KDM4D, BRIX1, FBXO24, OTUD4, MTDH, HSPA12A, LHFPL1, NINJ2, NARS1,
GLCE, CLEC17A, BRMS1, SHISAL2B, MIR379, HHATL, ANKRD53, DHX32, LOC100130451, LDHAL6A, NLK, MRPL40, PLAC8, MOXD1, FGFRL1, IL36RN, NDUFAF8, AMOTL2, NAXD, MIR920, BAZ1A, AJAP1, A4GALT, FARP1, CCDC78,
KRT8P41, ISL2, MAOA, FICD, IQSEC1, LATS1, LOC646862, ARG2, COL6A1, ACOX1, QTGAL, EPB42, EGLN3, HADHA, MRPL54, EFR3A, ADAM3A, PIK3AP1, LCA5L, C2CD4A, MYCBP, LOC100126784, EPHA6, CCDC90B, LRFN4,
LOC151484, GFPT2, DCAF16, HAPSTR1, ANKRD13A, FJX1, CTSA, KRT18, KIF11, KBTBD2, QTMAN, CFAP92, LRFN2, ALAS2, EN1, GALNT12, LBX1, IFNG, NAA10, IGSF3, AGT, NPR3, LPIN3, MIR3158-2, MIR1324,
CNPY4, C9orf57, GOLIM4, CDCP1, GPSM1, H3C12, NOSIP, MACROH2A2, KNTC1, LIX1L, PCGF3, DDX60L, ADAM20P1, JKAMP, GTF2H3, EFNA3, BORCS8, PEMT, ME2, PALM, BATF2, EBF1, EMD, C1R, BMAL2,
PHF3, CHMP4A, DNAJB5, DDAH2, GID8, ORC3, AKAP12, MYO1H, LRSAM1, LOC100507346, ANKHD1-EIF4EBP3, ARL6IP5, DKFZp451B082, MTMR9LP, KCNE1, KLHL22, GIPR, COBLL1, DPP7, IFRD2, CNN1, GRSF1, ACSL6, MTG1, CDC37L1,
ANKRD2, HSPA1L, KAT2B, LRCH3, NFIX, CACNA2D3, LSP1, OR2A14, LINC00112, NSMCE1, KCNA1, HOXA1, ACP6, IGFBP4, BAGE4, PGBD5, HNRNPK, CCM2, BCL7A, CNBP, NPR2, CEP15, PLA2G4B, GABRQ, NAT9,
FNBP4, IL17C, BASP1-AS1, H3C2, LINC01816, ATF6, ITGAM, PCBP4, MIR3945, MAPK8IP2, FOXN1, NPAS4, CLSTN1, CCDC141, CEP85L, GTF2IRD2, ANKRD33B, MIR152, MACF1, MRPL18, NT5C1A, OSCP1, MECP2, PANK4, PCCA,
PIGK, NF2, DVL2, MIR648, CHUK, HCLS1, AP3S2, HMGCS2, MAP2K5, LOC100507501, MIR4482, GNPTG, C10orf71, EPAS1, DCAF6, IAH1, NAT2, GNL2, AP2S1, ARHGEF25, LDB3, CLIC4, CD300A, FHIP2B, PDK2,
LRRC2, MFAP4, MAGI1, MCUB, PIBF1, NYNRIN, ACBD4, CALM1, DDHD2, EMILIN1, CHRAC1, MIR4797, GHRLOS, CSTB, NSFL1C, EXT1, CDADC1, FAM114A2, DYNLL2, KLHL38, COL2A1, H2BC5, KDM5B, LOC100533997, ANXA11,
CCS, COL7A1, PLEKHA2, LOC643339, MIR4435-2, SLC71A2, FBXO15, C1orf210, CAHM, GNPAT, FZD5, COL22A1, C1orf94, MCMBP, DET1, FLNB, FAM177B, CRYBB2P1, ATAD1, PDX1, FGFR1OP2, NTSR2, KRAS, HIVEP2, ARL11,
LUC7L3, MIR3074, LAMA3, ARL4D, CSGALNACT2, NFE2, GET4, GPR150, LIN37, CCNO, PI16, CLINT1, MIR877, CNOT7, CNNM2, GAMT, KRT86, PUM3, LAX1, NEU4, NUPR1, BPGM, HRH1, CPNE8, GPR17,
EEF1E1-BLOC1S5, SLIRP-OT1, CACTIN, ATG12, RPP38-DT, POLR2G, AGTRAP, CARNMT1, GK5, EMC7, CST7, DRC12, OTUB2, CYP3A43, DNAJC19, ANKRD13D, LOC100288069, CD81, H4C12, IGSF9B, NR2C2AP, CCDC191, FOSB, MIR203B, LOC729970,
LOC100288911, CTDSPL2, MIR3178, CLCN4, MAGED2, DNAAF5, ATF5, SHLD2, C16orf46, DHRS2, LDB2, MRGPRG, PIGC, PPP1R16B, ECI1, CLDND1, IER5, LRFN5, AFF1, MIR1282, PATZ1, LOXHD1, ARHGAP24, CD6, MIR130A,
DPM3, CRELD2, FAM50B, GRIN2A, EGLN1, DUSP29, EEF1A2, CEP126, NEO1, LOC90784, SGF29, INSR, CELSR1, CYRIB, FADS3, OR6Q1, BICC1, LRIG2, IGDCC3, DSP, CNIH4, PIF1, MNS1, LOC284080, HTATSF1,
ADCY3, FARSB, CSDC2, POU4F1, NUBP2, CAPN10, CARM1, LOC100631378, NNMT, CALCOCO1, ATP5PD, GOLGA8A, DUSP16, PABPN1, LRRC37A3, IGFBP6, DNM1, PLCB2, P3H2, NHLRC2, PHLPP2, MBOAT4, ABCA17P, FBXO43, MSLNL,
ATRX, EIF3L, MAML2, AVIL, KLHDC7A, GCDH, ARHGAP33, NFKBIA, ANKMY2, DSC2, AKT2, APEX2, LOC100294362, HFM1, BCAS1, MOV10, MZF1, NCAPG, KBTBD11, ARMCX3, MYOM1, CHMP7, LHPP, APOLD1, PITRM1,
CLMN, BRD10, PIK3CD-AS1, EBNA1BP2, EOLA2, KCNQ1, ARHGAP4, GPR157, ESPNL, CACNG2, ERI1, HEATR3, HSD11B1, CNNM1, AKNA, NEK5, DIAPH1, MIR4779, COG2, MAST1, NAB1, MIR935, JOSD2, PON1, CCT6A3P,
KLHL21, STEEP1, GCN1, IL10RA, COG3, LOC554223, POLR2M, CPLX1, BRD3, RLIG1, KBTBD6, PLA2G12A, C14orf119, CFL2, JMY, ATXN10, IFNAR2, HMGN2, PSMA3-AS1, CAPZA2, LRRC57, ECH1, GM2A, GRM4, ARHGAP15,
LOC100128398, FBXO9, NXPH4, TMT1A, PRMT2IP, GNPDA2, CHMP2A, FAU, EML3, BSN, CDH24, AAMDC, ITPKC, MAP3K13, FDX1, HSPG2, ABLIM2, ABHD17C, DEPDC1, ANKRD40CL, PBLD, BRD9, CATIP, DRD2, HMGXB3,
HIGD2B, KCNS2, HEPN1, MIR376A1, LINC00324, BCL9, HDAC9, NAGA, KLK10, POMP, DEPDC4, MIR219A2, CASKIN2, CHST13, FAM120B, EPRS1, OBSL1, EREG, CLMB, FBLN7, ODAD1, DBT, METTL26, GTPBP2, LYPD6B,
PIR-FIGF, OVOL1, MBD1, PPFIA1, PLCE1, HNRNPA0, GNAI2, LYN, DLL1, GSTP1, ADAM9, BCAS2, GPR37L1, HCN1, MIR4721, GPATCH1, ENPP1, ATL1, CLPTM1L, BRI3BP, NIPSNAP2, BEST4, DIRAS1, IRF2BPL, CTDNEP1,
AOAH, OMP, LOC646626, ACTN2, GFI1B, FOXC1, H1-3, CCL3, GNA11, LEO1, CDK20, KCNJ5-AS1, LOC654342, FBXW7, COMMD6, KRTAP5-10, FAM78A, HTT, BRME1, KCNS3, JAK1, MIR4461, LIG3, CMC4, PPP1R13L,
LINC02908, PCDHB11, PIP4K2B, HDAC1, DENND4A, MIR25, SMIM26, GTF2H4, MIR374C, HMGCLL1, PAXX, FBXO10, MLYCD, MCFD2, AMBP, NET1, MIR1539, LOC100505715, BMP2K, GPM6B, CFC1, ADGRA1, MTBP, ETV2, LOC440434,
AZI2, FAM169A, NID2, NAA25, CCDC22, GTF2IRD2B, ITGA11, BICDL2, HOMER3, BPNT1, MRC2, ACLY, MED30, FTSJ1, NPTX1, PDK4, DICER1-AS1, DPH3, LYSMD2, LMNB2, COA7, LDLRAD1, AFAP1, EOMES, M6PR,
POLR1C, MYSM1, AMOT, KLHL35, MGST3, FAR1, AIMP2, CPEB2, DEK, MRM1, AIF1, OSBPL9, MIR661, CSNK2A1, APOBEC3D, KRTAP5-7, LIN9, GPR68, LIMS1, LRG1, DNTTIP1, DDX46, PHF12, MAPK9, GTF2H5,
CDK18, CFAP263, MIR3684, EIF5, MARS1, INPP5J, CA5B, NCK2, C19orf44, NCAM2, ITCH, FHIT, EMC1, TENT5D, C12orf42, TAMALIN, CEP85, ORAI1, FAIM2, FRAS1, CISD1, MYBL2, IFFO2, CASC3, NCOA7,
FAM185A, BRCA1, GUSBP4, MID2, AHCYL2, OGDH, MYO1F, AGXT, ERBB2, COA4, LHFPL2, DZIP3, GCNT3, MIR4257, BSN-DT, MIR199A2, NOP10, DUSP2, LOC100133315, PARN, CSF3R, DNAJC6, ARHGAP44, ELF1, CYB5D2,
ARL8B, ITGB1BP1, LY96, KCNQ1OT1, CBX8, B3GNT9, COL19A1, BSND, NQO2, C18orf32, MIR3692, MRPL15, PEAK1, MIR760, CCDC66, GNPTAB, PAN2, CLK4, ACTR1A, EYA3, NMRK2, CENPS, CCDC47, GABPB1, CCHCR1,
PGLS, MIR3199-2, DHX40, NUMA1, FAM162A, LOC648987, ANKRD34C, AXIN2, NAIP, C19orf25, IBA57, PLXDC2, VIRMA, IZUMO4, LRPAP1, NRCAM, P2RX6P, IL4, PLOD2, LOC100131564, DBNL, COPS4, PAN3-AS1, BTBD9, DSCR4,
BLVRA, MORN3, FAM241B, CDC37, POLR1D, LAPTM4A, IQGAP3, LAMB2, ANKFY1, FOXB1, LOC729950, HMX3, HLA-DRB5, CIZ1, MINDY1, CENPT, MIR3660, KY, GUSBP1, ARHGEF10L, EMX2, CDR2, MTMR3, CDPF1, ITGB1,
MGAT4B, GADD45GIP1, FBXL7, ECT2L, ANKRD16, CALML3, CENPU, LSS, KLF6, MIR4696, HIRA, KREMEN2, GPBAR1, LRRC66, MIR4695, PLA2G1B, DHX8, LMO4, MASTL, BPIFB2, DHRS13, MPP3, CHKB, HLA-E, CEP89,
MTTP, IL11RA, NICN1, LDLRAD4, NPAS3, KHDC4, ACBD6, BANF1, CUTC, MYL9, MIR1204, CADM4, MIR4647, MCM4, FHAD1, LSR, MRPL45, IPO5, PHC2, MIR4651, MIR4787, CFAP44, ABCB7, COG1, EPCAM,
LEKR1, LCK, MRPL13, OST4, CSTF3, IPMK, CLASP1, LOC441601, GTPBP10, NDST2, MRPS23, MIR564, LEAP2, HAUS7, HSPB9, NDUFV2, BRMS1L, EFTUD2, POLR3G, MIR2861, TMEM250, LGI4, MICALL2, LPGAT1, NFKBIB,
HLA-DMA, KDM5C, MIR3158-1, ODF2L, ATN1, PASD1, CD200R1, MYT1L, FUNDC2, SPMIP4, MIR1238, ALX4, NOP14, NFIL3, MLLT10, POC5, IMPDH1, GPR183, ALKBH8, FASN, POLM, ARSA, POFUT2, PHF11, HBS1L,
APOBR, NCAPD2, GPR6, ADORA3, KCTD15, LOC643770, MLF2, PPP1R37, GGTA1P, CLEC14A, CEP20, NHEJ1, IL7, ITGB2, GRM1, PIDD1, KCTD14, ATAD2, ELANE, PHF2, PKN2, NSMCE2, CAMK1G, C2CD2, FBXO8,
CCDC106, MIR4707, DUSP28, LOC100507091, GTF2F1, PDXDC1, BFSP1, NDFIP2, TMEM94, CHST5, MAP4K2, DHRS7C, PECAM1, PIH1D1, NECAB2, DYNC1H1, GRIN3A, CCDC61, EIF3H, KCNT1, EPHB6, NUP160, GAS7, IKBKE, LILRB1,
FLT1, C1orf122, NBN, ARIH2OS, EPS15, LDAH, PI3, DNAJC5, PICSAR, ISG20L2, NIPA2, NACC1, MRPL11, H2BC4, MYBBP1A, LETM2, AMPH, CCP110, BORA, PCM1, ID4, DACT1, CAPNS1, AMT, MINDY2,
AKAP14, FKBP3, CIPC, ECE2, AAGAB, DNAJC9, PEAK3, PBDC1, AZGP1, MIR1229, DELE1, BMP6, NUP153, ALDH16A1, LMCD1, NAP1L4, CA1, CPNE3, CYB561D1, GDF5, PLCG2, CEP44, MIER1, METTL14, CHAT,
CCDC62, NCBP3, NDUFB8, ATP5MC1, AP4M1, ANKMY1, KCNH8, BACE1, CERS5, APBB3, MTERF3, LSM4, ARHGAP11A, ALCAM, NPAS1, COQ10B, COX6B1, OTUD5, DHX37, F7, KRT17, FOXF2, NHERF4, CT45A1, SHLD1,
OPLAH, LOC100132352, LOC100128714, GPALPP1, NOP2, MIR3913-2, PIKFYVE, CCNI2, LOC152225, PADI2, PELI1, MIR1322, GTF2E2, ATG2B, ENGASE, BAZ2A, CSNK1A1P1, MICAL2, HCRT, NETO2, CHST12, FZD10, CENPI, AGO4, LOC283440,
MPPE1, CALHM2, DCUN1D5, BTG4, MAPK13, KIF12, CD72, HOGA1, FOXO1, GRN, ILKAP, NELFCD, MPP1, LRRC27, EIF2B3, ANKRD11, PINK1, DCXR, PLEKHG3, LCTL, LOC728175, MIR1914, ACOT8, MIR3651, EEF2,
IQSEC3, GNG4, CBLN3, IGFN1, PEX3, MIR663A, PLBD1, DOCK7, MSRB3, RMC1, CDCA7, FAM217B, HMGA1, PI4KA, LINC00273, POU4F2, C20orf141, CAB39L, KLK4, ERLEC1, BANK1, FKBP10, CRIM1, CELA2A, PAQR8,
GPR19, ELF3, ARHGDIB, MIR639, MEA1, LRTM1, LOC100128531, EFHD2, NRBF2, BHLHA15, MFSD11, F13B, KIF21B, MYH7, DDX60, EDC3, LENG9, KAT8, CITED1, ALOX12, DIP2A, EFNA5, SACK1G, AXIN1, MIR3663,
LRAT, BMPR1B, PGAP3, FUBP3, MIR301B, C18orf54, FBXO33, N4BP2L2, ITFG2, FOXE1, ELP5, MIEF2, FGGY, APOC2, C22orf23, MAP3K15, HNRNPUL2-BSCL2, ANKRD7, BCL2L10, CDK5RAP1, CWF19L1, FTL, LINC00092, MZT2B, HEBP2,
MAPK3, C12orf75, PCDHGA10, HNRNPC, PFDN5, MCM3AP, NEIL3, COMMD4, IRAK3, GIPC2, PDHX, RUSF1, DNAH8, GDAP2, EFCAB12, FLVCR1-DT, MS4A6A, CAD, PHKB, NOC3L, CDC14A, MIR155HG, CRYGN, NMBR, PCNP,
NCBP2, GALNT10, ITPR1, NWD1, PFDN4, MIR1915HG, MIR4708, CD22, NACC2, DEFB1, COG4, BIRC2, ICMT, FCRLA, ARB2BP, OTULIN, SLC71A3P, CNKSR2, COL1A2, COL9A3, MIR200C, DOK3, MNAT1, CDC7, MIR142,
ERVFRD-1, HSF2BP, FMC1, IGFALS, LOC728730, SHISAL2A, DAD1, CCDC25, ESRRA, CD33, GDPD3, ADGRE5, DUSP14, DNMBP, CEP152, MPZL1, OSTCP1, ERMP1, PHF8, IGFBP1, CADPS2, HMGB3, CRABP2, IL13, NDUFB5,
MPG, MIR4672, PPM1J, IL12A, IL20, CDC42, CD7, CYTIP, OMA1, EOGT, PSME3IP1, ATP2A1, GHITM, C5orf15, CEACAM18, DLGAP3, NUAK2, ATP5MC2, PHOSPHO2, MROH7-TTC4, C17orf58, MICAL1, DPH6, ACOT11, MALT1,
C1GALT1C1, GPATCH11, ELAVL3, C11orf96, NXPH1, PEX2, KIF18A, LYRM7, MFSD12, BUB1B, GALNT2, NARS2, DNAH3, ITPK1, MIA2, FCF1, EDRF1, CIB3, NUDCD1, KCNK1, OAS2, HPS6, PEPD, LOC148696, EPSTI1,
INHBB, PPAT, HSPB6, MST1P2, GOLPH3, TMEM268, PAIP2B, POLR1G, LGALS9, MIR612, MIR3665, MEX3C, ANKRD35, ICAM2, HR, NEUROG3, LEPROTL1, AFG3L2, FBXO22, MIR3648-1, FBXO38, MS4A3, METTL18, MCCC1, GPC1,
LGALS1, MIR4739, CALHM5, IFT38, MRPS2, POU2F2, MDH1, GRB2, LOC100507600, CDKN2B, NKG7, PLIN3, MIR557, MRPL32, ENTREP1, ARMC9, ERP44, LAMTOR2, FGFBP1, FCN3, LY6K, NUFIP2, MIR1286, CRAT, LCE1E,
MRPL28, NHP2, OSCAR, FAM161A, EIF4H, GCC1, EMC8, MIR4524A, GADD45A, LYPD1, CRNDE, ID1, CCNL1, EDAR, ENTPD3-AS1, CYB561D2

Set: MAZ
MYC-associated zinc finger protein (purine-binding transcription factor).  (NCBI Entrez Gene Database, 4150)
Link: http://www.ncbi.nlm.nih.gov/gene/4150
